# 4-hydroxyphenylpyruvate dioxygenase activity

Organism: Macaca mulatta
Source: Gene Ontology annotations
Aspect: molecular function
Evidence codes: IBA biological aspect of ancestor; IEA electronic annotation

Catalysis of the reaction: 4-hydroxyphenylpyruvate + O2 = homogentisate + CO2.

Genes annotated directly (2):
- HPD (4-hydroxyphenylpyruvate dioxygenase): enables, IBA; IEA
- HPDL (4-hydroxyphenylpyruvate dioxygenase like): enables, IEA

Identifier: GO:0003868
Parent terms: is a oxidoreductase activity, acting on single donors with incorporation of molecular oxygen, incorporation of two atoms of oxygen
